Disease: intracranial vasospasm
Species: Xenopus laevis
Database: Alliance of Genome Resources disease annotations
Description: Constriction of arteries in the SKULL due to sudden, sharp, and often persistent smooth muscle contraction in blood vessels. Intracranial vasospasm results in reduced vessel lumen caliber, restricted blood flow to the brain, and BRAIN ISCHEMIA that may lead to hypoxic-ischemic brain injury (HYPOXIA-ISCHEMIA, BRAIN).
Identifier: DOID:13100
Synonyms: cerebral angiospasm; cerebral angiospasms; Cerebral Artery Spasm; Cerebral Artery Spasms; Cerebral Vasospasm; Cerebral Vasospasms
Parent terms: is a cerebrovascular disease
Evidence codes: IEA electronic annotation

Associated genes (6):
- ryr1.L (ryanodine receptor 1 (skeletal) L homeolog): implicated via orthology, IEA based on RYR1 (Hsa)
- hmox1.L (heme oxygenase 1 L homeolog): implicated via orthology, IEA based on HMOX1 (Hsa)
- hmox1.S (heme oxygenase 1 S homeolog): implicated via orthology, IEA based on HMOX1 (Hsa)
- tnc.S (tenascin C S homeolog): marker via orthology, IEA based on TNC (Hsa)
- tnc.L (tenascin C L homeolog): marker via orthology, IEA based on TNC (Hsa)
- ryr1.S (ryanodine receptor 1 (skeletal) S homeolog): implicated via orthology, IEA based on RYR1 (Hsa)
